# piecemeal microautophagy of the nucleus

Organism: Macaca mulatta
Source: Gene Ontology annotations
Aspect: biological process
Evidence codes: IBA biological aspect of ancestor

Degradation of a cell nucleus by microautophagy.

Genes annotated directly: involved in, IBA (18):
- ATG12 (autophagy related 12)
- ATG13 (autophagy related 13)
- ATG2A (autophagy related 2A)
- ATG2B (autophagy related 2B)
- ATG4A (autophagy related 4A cysteine peptidase)
- ATG4B (autophagy related 4B cysteine peptidase)
- ATG4C (autophagy related 4C cysteine peptidase)
- ATG4D (autophagy related 4D cysteine peptidase)
- ATG5 (autophagy related 5)
- ATG7 (autophagy related 7)
- ATG9A (autophagy related 9A)
- ATG9B (autophagy related 9B)
- RB1CC1 (RB1 inducible coiled-coil 1)
- SNX30 (sorting nexin family member 30)
- SNX7 (sorting nexin 7)
- ULK1 (unc-51 like autophagy activating kinase 1)
- ULK2 (unc-51 like autophagy activating kinase 2)
- ULK3 (unc-51 like kinase 3)

Identifier: GO:0034727
Synonyms: PMN
Parent terms: is a microautophagy; is a nucleophagy
